GO term: TERT-RMRP complex
Species: Mus musculus
Database: Gene Ontology annotations
Description: A ribonucleoprotein complex that has RNA-directed RNA polymerase (RdRP) activity, and is composed of telomerase reverse transcriptase (TERT) and the non-coding RNA component of mitochondrial RNA processing endoribonuclease (RMRP).
Identifier: GO:1990572
Synonyms: telomerase reverse transcriptase:RMRP RNA complex
Parent terms: is a RNA-directed RNA polymerase complex; is a ribonucleoprotein complex
Aspect: cellular component
Evidence codes: IEA electronic annotation; ISO sequence orthology

Genes annotated directly (1):
- Tert (telomerase reverse transcriptase): part of, IEA; ISO
